syndromic X-linked intellectual disability Lubs type
Xenopus laevis, Alliance of Genome Resources disease annotations

A syndromic X-linked intellectual disability characterized by moderate to profound intellectual disability, infantile hypotonia, mild dysmorphic features, poor speech development, autistic features, seizures, progressive spasticity, and recurrent infections in males that has material basis in duplication or triplication of the MECP2 gene on chromosome Xq28.

Identifier: DOID:0060799
Synonyms: Lubs X-linked mental retardation syndrome; MECP2 duplication syndrome; MRXSL; syndromic X-linked intellectual developmental disorder, Lubs type; syndromic X-linked mental retardation, Lubs type; trisomy Xq28
Parent terms: is a syndromic X-linked intellectual disability; is a chromosomal duplication syndrome; is a gene duplication disease
Evidence codes: IEA electronic annotation

Associated genes (2):
- mecp2.L (methyl-CpG binding protein 2 L homeolog): implicated via orthology, IEA based on MECP2 (Hsa)
- mecp2.S (methyl-CpG binding protein 2 S homeolog): implicated via orthology, IEA based on MECP2 (Hsa)
